protein C-terminal leucine carboxyl O-methyltransferase activity
Rattus norvegicus, Gene Ontology annotations

Catalysis of the reaction: S-adenosyl-L-methionine + [protein]-L-leucine = S-adenosyl-L-homocysteine + [protein]-L-leucine methyl ester. This modification occurs only at the oxygen atoms of the free alpha carboxyl group of a leucine residue at the C-terminus of the protein.

Identifier: GO:0018423
Synonyms: protein-leucine O-methyltransferase activity
Parent terms: is a protein C-terminal carboxyl O-methyltransferase activity; is a S-adenosylmethionine-dependent methyltransferase activity
Aspect: molecular function
Evidence codes: IBA biological aspect of ancestor; IEA electronic annotation; ISO sequence orthology

Genes annotated directly (1):
- Lcmt1 (leucine carboxyl methyltransferase 1): enables, IEA; IBA; ISO
